# kinked tail

Organism: Mus musculus (genes given as human orthologs)
Source: Harmonizome dataset MPO Gene-Phenotype Associations
Set type: phenotype
Association: gene-phenotype associations from phenotyping studies of knockout mice
Measurement: association by various assays depending on phenotype

a sharp bend or zigzag in the tail (Mammalian Phenotype Ontology, MP_0000585)

Genes (97):
MDFI CHST14 HES7 VANGL2 CASK FN1 TWSG1 CDX2 TP53 TBX1 NOG NOTO LFNG EPHA2 CELSR1 ZIC2 SOX11 FZD7 JAG2 TRIP13 RPL24 FOS DMRT2 NDC1 NPR3
BMP2 PLVAP SURF1 MYCN AEBP1 DVL2 FGF3 CYP26A1 TBXT EDAR EDA CRKL ACD PXDN CTNNB1 ROR2 IGF2R CSF1R MYSM1 USF2 CCN3 FGFR3 KIAA1217 ZIC3 MTF2
SFRP2 SFN PSTPIP2 PTCH1 RPL38 NRARP BMP7 POFUT1 IGF2BP1 DNASE1L2 TGIF1 NKX3-2 MTHFR DLG1 TFPI CYLD RPS7 LRP6 APAF1 SMURF2 LMX1A LRP2 PAX3 SPRED1 MESP2
ZBTB16 GRHL3 FGF9 SCRIB SP8 TBX6 CYP51A1 TRAF6 AXIN1 SC5D BRCA2 BRCA1 EPHA1 PSEN1 PA2G4 DSE PAX1 DLL3 SALL4 DST NSDHL EDARADD

Link: http://www.informatics.jax.org/searches/Phat.cgi?id=MP:0000585
